# developmental and epileptic encephalopathy, 63

Organism: Homo sapiens
Source: GenCC gene-disease validity submissions

Genes (1):
- CPLX1 (complexin 1): strong (autosomal recessive, Labcorp Genetics (formerly Invitae)) PMID:11163241 PMID:26539891

Identifier: MONDO:0033372
